microRNA set: negative regulation of flagellated sperm motility (GO:1901318)
Species: Homo sapiens
Database: miEAA, GO Annotations indirect mature

microRNAs (12):
hsa-miR-4723-3p, hsa-miR-130b-5p, hsa-miR-452-3p, hsa-miR-3183, hsa-miR-4753-3p, hsa-miR-6881-3p, hsa-miR-26b-5p, hsa-miR-6780a-3p, hsa-miR-6769b-3p, hsa-miR-141-5p, hsa-miR-6793-3p, hsa-miR-7111-3p
